Compounds and their targets, DGIdb
Organism: Homo sapiens

Disulfiram analog 1: KDM4A (TTD)
Selenium compound 2: KDM4A (TTD)
Selenium compound 3: KDM4A (TTD)
Disulfiram analog 2: KDM4A (TTD)
Selenium compound 1: KDM4A (TTD)
PMID27019002-Compound-21b: KDM4A (TTD); DNASE1L3 (TTD)
Heteroaryl-cyclopropylamine derivative 4: KDM4A (TTD); DNASE1L3 (TTD)
N-(2-phenylcyclopropyl) amino acid derivative 1: KDM4A (TTD); DNASE1L3 (TTD)
PMID27019002-Compound-21c: KDM4A (TTD); DNASE1L3 (TTD)
Hydroxamate analog 1: KDM4A (TTD); KDM4C (TTD)
PMID25468267-Compound-46: KDM4A (TTD); KDM4C (TTD); KDM4E (TTD)
ML324: KDM4A (inhibitor; GuideToPharmacology); KDM4E (inhibitor; GuideToPharmacology)
L-3,4-DIHYDROXYPHENYLALANINE METHYL ESTER HCL: KDM4C (DTC); KDM4E (DTC)
Flavonoid derivative 6: KDM4C (TTD)
PMID25468267-Compound-55: KDM4C (TTD)
PMID25468267-Compound-56: KDM4C (TTD)
Pyrido[1,2-a]indole-1.-carboxylic acid analog 4: KDM4C (TTD)
Pyrido[1,2-a]indole-1.-carboxylic acid analog 3: KDM4C (TTD)
PMID25468267-Compound-47: KDM4C (TTD)
Pyrido[1,2-a]indole-1.-carboxylic acid analog 1: KDM4C (TTD)
Pyrido[1,2-a]indole-1.-carboxylic acid analog 2: KDM4C (TTD)
Pyrido[1,2-a]indole-1.-carboxylic acid analog 5: KDM4C (TTD)
Pyrido[1,2-a]indole-1.-carboxylic acid analog 6: KDM4C (TTD)
Pyrido[1,2-a]indole-1.-carboxylic acid analog 7: KDM4C (TTD)
ZAVONDEMSTAT: KDM4C (inhibitor; GuideToPharmacology); KDM6B (inhibitor; GuideToPharmacology)
N-METHOXYCARBONYLMETHYL-OXALAMIC ACID METHYL ESTER: KDM4D (DTC); KDM4C (DTC)
GNF-PF-1233: KDM4E (DTC)
HYDROXYLAMMONIUM CHLORIDE: KDM4E (DTC)
DIPROPYLDOPAMINE HYDROBROMIDE: KDM4E (DTC)
ETHYLNOREPINEPHRINE HYDROCHLORIDE: KDM4E (DTC)
CHLOROACETOXYQUINOLINE: KDM4E (DTC)
GNF-PF-310: KDM4E (DTC)
METHYL AMINOLEVULINATE HYDROCHLORIDE: KDM4E (DTC)
SODIUM AMINOSALICYLATE: KDM4E (DTC)
NORDEFRIN HYDROCHLORIDE: KDM4E (DTC)
FLAVONOL: KDM4E (DTC)
QUINOSOL: KDM4E (DTC)
NSC-19029: KDM4E (DTC)
DESMETHYLENYLNOCARDAMINE: KDM4E (DTC)
2-METHYLAMINOBENZOIC ACID METHYL ESTER: KDM4E (DTC)
